Organism: Homo sapiens
Source: Probes & Drugs

Targets (12):
- AKT1 (AKT serine/threonine kinase 1): biochemical pActivity 5.32
- RPS6KA3 (ribosomal protein S6 kinase A3): biochemical pActivity 5.89
- STK3 (serine/threonine kinase 3): biochemical pActivity 5.68
- CAMK4 (calcium/calmodulin dependent protein kinase IV): biochemical pActivity 4.58
- TSSK2 (testis specific serine kinase 2): biochemical pActivity 5.05
- CHEK1 (checkpoint kinase 1): biochemical pActivity 8.72; cellular pActivity 7.52
- MAPK1 (mitogen-activated protein kinase 1): biochemical pActivity 4.7
- NEK2 (NIMA related kinase 2): biochemical pActivity 5.02
- IRAK4 (interleukin 1 receptor associated kinase 4): biochemical pActivity 5.96
- JAK2 (Janus kinase 2): biochemical pActivity 4.68
- ROCK2 (Rho associated coiled-coil containing protein kinase 2): biochemical pActivity 5.17
- IGF1R (insulin like growth factor 1 receptor): biochemical pActivity 4.52

Compound: CHEMBL2381116
